# mitochondrial DNA depletion syndrome 13

Organism: Homo sapiens
Source: GenCC gene-disease validity submissions

Genes (1):
- FBXL4 (F-box and leucine rich repeat protein 4): strong (autosomal recessive, Genomics England PanelApp); strong (autosomal recessive, Labcorp Genetics (formerly Invitae)) PMID:23993193 PMID:23993194; supportive (autosomal recessive, Orphanet) PMID:23993193 PMID:23993194; definitive (autosomal recessive, G2P) PMID:23993194; 1 more

Identifier: MONDO:0014198
